Organism: Homo sapiens
Source: miEAA, miRWalk GO mature

microRNAs (1):
- hsa-miR-335-5p

microRNA set: GO0060040 retinal bipolar neuron differentiation
